Gene class: Sensory transduction
Species: Homo sapiens
Database: Human Protein Atlas

Genes (534):
OR2K2, OR52E8, OR4X2, OR2A5, OR2V1, PDE6B, OR1B1, CPLX3, OR51A4, OR10G4, RRH, OR1D5, OR10A7, OR51G1, OR2C1, OR52N4, OR4S1, OR56A4, OR5AS1, OR12D3, OR13F1, TAS2R7, OR4K5, OR1D2, OR2D2,
RDH8, OR2B3, OR5D13, OR1C1, OR5B2, OR1N2, OR2A12, OR13J1, LRIT1, PDE6G, OR13G1, OR11H12, CHM, OR51T1, NYX, OR2T3, OR10X1, OPA3, PRPH2, OR2AT4, OR4A16, OR1E1, OR4C13, OR10A2, BBS1,
OR2G6, OR8H2, OPN5, OR5M1, OR2T29, OR1M1, OR5B21, RSPO4, GUCA1A, OR5P3, OR5M10, OR4F15, CRX, OR1J2, OR10H2, PCARE, OR5L2, PDE6H, OR2AG2, ZNF513, OR51B4, OR2L3, OR1L4, OR4C6, OR5M8,
RP1L1, OR51A2, MIP, OR56A3, TAS2R42, OR8U1, TAS2R10, OBP2A, OR52B4, OR5AK2, OR5H14, OR8H1, RD3, OR10C1, OR52B2, OR2AE1, OR2D3, OR1L1, OR52E5, OR51F1, OR2B6, OR52A1, TAS2R39, CLIC5, OR2A42,
CRYGD, OR5K3, RP1, TAS2R9, OR5H1, TAS2R1, OR6T1, GRM6, OR7A5, CDH23, OR6J1, OR6X1, RGS9BP, OR4B1, PDE6C, BBS10, OR5I1, OR5K1, TAS2R46, CNGA4, RSPO1, OR2C3, PPT1, RIMS1, OR2L8,
OR52E4, OR4D6, CNGA1, OR2F1, OR5F1, OR51S1, TAS2R31, OR10AD1, RAX2, RSPO3, NDP, OR2G3, GRK1, OR1J1, OR51L1, CNNM4, BBS9, BBS5, OR6M1, OR5M3, OPN1SW, CDH3, OR5AR1, CABP1, CYP4V2,
OR51E1, VSX1, OR6N2, OR7D2, OR52A5, TAS2R3, SLITRK6, CALHM3, OR8K3, OR6C2, OR2L2, OR10K2, OR51E2, TAS2R43, OR9G1, OR51D1, OR2W1, UNC119, OR11H2, OR2T35, OR6C68, OR11H6, OR4C5, OR52B6, OR4C15,
OR2T8, ABCA4, OR6B1, OR4K13, OR51I2, OR7C2, CRY1, OR6C70, OR1G1, SLC24A4, LCTL, OR5AN1, ARR3, OR8K1, CRB2, RS1, OR11A1, PDE6A, TAS2R16, OR4K1, OR5A2, RSPO2, OR2T11, LRIT3, OR5K2,
OR10G8, OR6C76, HPS1, OR8B12, RORB, OR4K14, OR8B4, OR1I1, OR4F21, UGT2A1, SLC24A5, RPGRIP1, OR6Y1, GRM7, OR9I1, OR6P1, OR4N5, OR5P2, OR5A1, OR51B6, OR7G3, OR14I1, OR13C9, OR2T2, OPN1MW,
ARL6, OR2M3, OR2J1, OR10G3, OR4C12, OR2AP1, OR2T10, GNAT1, OR4E1, OR2M7, LCN1, OR51Q1, OR52L1, OR7E24, OR52N5, RLBP1, OR52K2, MKKS, OR6C3, OR10P1, OR2A7, ADGRV1, TAS2R8, OR5B3, OR2M4,
EYS, ADCY3, OMP, OR8J3, OR4L1, OR11L1, OR1L6, RCVRN, BFSP2, OR6K3, TRPM1, OR5D18, OPN1MW3, OR8U3, GUCA1B, RHO, OR56A5, TAS2R38, SLC8B1, OR6C74, TAS2R20, OR10K1, TAS2R19, OR8A1, OR1L8,
OR5C1, GUCA1ANB-GUCA1A, OPA1, OR4N4C, CALHM1, OR51M1, OR4K2, OR1A1, OR52K1, PDCL, OR2AG1, OR2B11, OR51G2, OR4C46, PPEF2, OR6V1, OR2J2, OR4C11, OR2Y1, RBP4, CACNA1F, CNGA2, CNGB3, OR8K5, OR5T1,
VSX2, OR8D1, OR6N1, OR8J1, OR7G1, OR5H15, TGFBI, OR5AP2, OR1N1, OR12D2, OR2T34, OR4K15, OR51B2, GRM8, OR6S1, TAS2R50, OR4X1, TAS1R3, OR8H3, OR13C2, OPN1MW2, HMCN2, OR4F29, TAS2R14, AIPL1,
OR4N2, TULP1, GNAT2, OR7A17, CLDN19, FAM161A, OR56B4, OR3A1, OR10J1, OR4D5, OR52M1, RGR, OR6C6, OR14A2, OR5W2, OR4M1, BBS4, OR4D2, OR5AU1, SLC24A1, OR6C75, OR6A2, TRPA1, OR6B2, CLRN1,
DTNBP1, OR4A47, OR10H4, TAS1R1, OPN4, OR10H1, GRK7, TRPM8, OR2AJ1, OR7G2, TAS2R5, OR4F3, OR2V2, OR4S2, OR10H5, OR4N4, HMCN1, OR5D16, OR8I2, OR10J5, OR1A2, OR2T12, OR8G1, CRY2, OR52J3,
OR13C5, GUCY2F, OR6Q1, OR10AG1, OR52H1, OR2Z1, USH2A, OR2S2, OR5M9, ABCC6, OR2A4, OR2W3, OR5D14, OR2A2, OR52D1, OR52E2, OR2A25, OR51A7, OR4M2, OR2T6, OR2T27, OR5J2, NRL, OR8D4, BBS7,
OR10H3, CRYBB2, TAS2R41, OR9Q1, OR51B5, OPN1LW, OR13C4, OR10A6, OR2B2, OR13C8, OR4D10, OR9A4, OR14A16, RPGR, OR2T33, OR5V1, OR6C65, OR4D11, OR2H2, OR13H1, OR9A2, OR4C16, KERA, OR4D1, OR10A5,
OR2M2, OR5B12, OR51F2, OR13A1, DLL4, CRYAA, OR52I1, OR52N1, OR1K1, OR10A3, GUCY2D, OR10G9, BEST1, OR4F16, OR8D2, OR4A5, OR5AC2, TACSTD2, GFY, OR5K4, CPLX4, LRAT, OR2A1, PDC, OR10Z1,
OR1F1, OR4F6, OR1L3, OR10G6, MYO3A, OR10T2, CFAP69, TAS2R30, RGS9, SPATA7, OR6B3, OR10G2, OR2J3, OR7D4, OR5M11, OBP2B, OR1J4, TUB, NR2E3, TAS2R4, OR4C3, OR10Q1, OR10G7, BBS2, OR52E6,
OR10A4, OR6F1, OR8B2, OR1Q1, OR6K2, OPN3, SLC45A2, OR1E2, OR10V1, ROM1, TAS2R13, TIMP3, TAS2R40, OR10W1, TAS2R60, OR8B3, OR4D9, OR2F2, TAS1R2, OR4F17, OR4P4, OR2G2, OR5H6, OR56B1, OR9Q2,
OR6C4, PRCD, RDH12, OR2M5, OR2L5, OR52N2, OR2L13, PIEZO2, MYO3B, OR51I1, OR7A10, OR14C36, CNGA3, OR14J1, OR52R1, OR5L1, OR2T5, IRX5, OR10D3, OR5B17, OR8B8, RPE65, OR52W1, OR4K17, OR6C1,
OR2A14, OR2H1, OR5H2, CNGB1, RDH5, PDE6D, OR14K1, OR7C1, CABP2
